Organism: Mus musculus
Source: Mouse Genome Informatics, Mammalian Phenotype annotations of single-gene genotypes

Genes whose perturbation gives this phenotype (26):
- Scn10a (sodium channel, voltage-gated, type X, alpha): Scn10a<Psm>/Scn10a<Psm> PMID:22087007; Scn10a<Psm>/Scn10a<+> PMID:22087007
- Ndufs3 (NADH:ubiquinone oxidoreductase core subunit S3): Ndufs3<tm1a(EUCOMM)Wtsi>/Ndufs3<+>
- Col1a1 (collagen, type I, alpha 1): Col1a1<M1Jrt>/Col1a1<+> PMID:24443344
- B4galnt3 (beta-1,4-N-acetyl-galactosaminyl transferase 3): B4galnt3<tm1a(EUCOMM)Wtsi>/B4galnt3<tm1a(EUCOMM)Wtsi>
- Tnfaip1 (tumor necrosis factor, alpha-induced protein 1 (endothelial)): Tnfaip1<tm1a(EUCOMM)Wtsi>/Tnfaip1<tm1a(EUCOMM)Wtsi>
- Nur37: Nur37/Nur37<+>
- Scyl1 (SCY1-like 1 (S. cerevisiae)): Scyl1<mdf>/Scyl1<mdf> PMID:7595654
- Scx (scleraxis scleraxis bHLH transcription factor): Scx<tm1.1Stzr>/Scx<tm1.1Stzr> PMID:17567668
- Dab1 (disabled 1): Dab1<tm2Cpr>/Dab1<tm2Cpr> PMID:10959835
- Cpap (centrosome assembly and centriole elongation protein): Cpap<tm1a(EUCOMM)Wtsi>/Cpap<tm1a(EUCOMM)Wtsi>
- Yipf1 (Yip1 domain family, member 1): Yipf1<tm1a(EUCOMM)Wtsi>/Yipf1<tm1a(EUCOMM)Wtsi>
- Gena135: Gena135/Gena135<+>
- Elk4 (ETS transcription factor ELK4): Elk4<tm1a(EUCOMM)Wtsi>/Elk4<tm1a(EUCOMM)Wtsi>
- Glra1 (glycine receptor, alpha 1 subunit): Glra1<m1Cpai>/Glra1<m1Cpai> PMID:28724750
- Vangl2 (VANGL planar cell polarity 2): Vangl2<Lp>/Vangl2<+> PMID:5955164
- Thbs2 (thrombospondin 2): Thbs2<tm1Bst>/Thbs2<tm1Bst> PMID:9442117
- Ctnna2 (catenin alpha 2): Ctnna2<cdf>/Ctnna2<cdf> PMID:9060409
- Bmal1 (basic helix-loop-helix ARNT like 1): Bmal1<tm1Bra>/Bmal1<tm1Bra> PMID:15739187
- Prkn (parkin RBR E3 ubiquitin protein ligase): Prkn<tm1Roo>/Prkn<tm1Roo> PMID:17623040
- Pura (purine rich element binding protein A): Pura<tm1Kkh>/Pura<tm1Kkh> PMID:12972605
- Cgas (cyclic GMP-AMP synthase): Cgas<tm1a(EUCOMM)Hmgu>/Cgas<tm1a(EUCOMM)Hmgu>
- Marchf9 (membrane associated ring-CH-type finger 9): Marchf9<tm1a(EUCOMM)Wtsi>/Marchf9<tm1a(EUCOMM)Wtsi>
- Cdh8 (cadherin 8): Cdh8<tm1Mta>/Cdh8<tm1Mta> PMID:17392463
- Herc3 (hect domain and RLD 3): Herc3<tm1a(EUCOMM)Wtsi>/Herc3<tm1a(EUCOMM)Wtsi>
- Ttll1 (tubulin tyrosine ligase-like 1): Ttll1<tm1a(EUCOMM)Wtsi>/Ttll1<+>
- Cadm1 (cell adhesion molecule 1): Cadm1<tm1a(EUCOMM)Wtsi>/Cadm1<tm1a(EUCOMM)Wtsi>

Further genes annotated to more specific terms (5):
Myo7a Psap Ndufs4 Kctd1 Cplx2

Phenotype: abnormal tail movements
a change from the normal manner of moving the tail
Identifier: MP:0001391
Parent terms: is a abnormal stationary movement
Child terms with annotated genes: straub tail (3); tail dragging (4)
